microRNA set: AACAAUC
Species: Gallus gallus
Database: miEAA, miRBase Seed family mature

microRNAs (1):
- gga-miR-132b-3p
